# pantothenate kinase activity

Organism: Arabidopsis thaliana
Source: Gene Ontology annotations
Aspect: molecular function
Evidence codes: IBA biological aspect of ancestor; IDA direct assay; IEA electronic annotation; IGI genetic interaction

Catalysis of the reaction: ATP + pantothenate = ADP + D-4'-phosphopantothenate.

Genes annotated directly (2):
- PANK2 (pantothenate kinase 2): enables, IGI with NCBI_GP:AAC76952 PMID:16897480; IEA; IBA
- PANK1 (pantothenate kinase 1): enables, IDA PMID:12860978; IEA; IBA

Shown not to apply (1):
- AT2G17340 (pantothenate kinase): enables, IBA

Identifier: GO:0004594
Parent terms: is a kinase activity; is a phosphotransferase activity, alcohol group as acceptor
